# regulation of DNA metabolic process (GO:0051052)

Organism: Saccharomyces cerevisiae
Source: YeastEnrichr library GO Biological Process 2018
Set type: genes annotated to a Gene Ontology biological process

Genes (9):
TOP3 DIA2 MGS1 DCC1 HST4 DOA4 RAD59 ECO1 RPN4
